establishment of skin barrier (GO:0061436)
Homo sapiens, miEAA, GO Annotations indirect mature

microRNAs (415):
hsa-let-7e-5p, hsa-miR-1-3p, hsa-miR-1-5p, hsa-miR-101-3p, hsa-miR-101-5p, hsa-miR-106a-5p, hsa-miR-106b-5p, hsa-miR-10b-3p, hsa-miR-1178-3p, hsa-miR-1200, hsa-miR-1207-5p, hsa-miR-122-5p, hsa-miR-1224-5p, hsa-miR-124-3p, hsa-miR-1243, hsa-miR-1245a, hsa-miR-1247-3p, hsa-miR-1249-3p, hsa-miR-1249-5p, hsa-miR-1252-3p, hsa-miR-1257, hsa-miR-1262, hsa-miR-1273h-3p, hsa-miR-1275, hsa-miR-128-3p,
hsa-miR-1285-3p, hsa-miR-1285-5p, hsa-miR-129-5p, hsa-miR-1295b-5p, hsa-miR-1296-3p, hsa-miR-1302, hsa-miR-1303, hsa-miR-1304-3p, hsa-miR-1307-3p, hsa-miR-130a-3p, hsa-miR-132-3p, hsa-miR-1321, hsa-miR-1324, hsa-miR-133b, hsa-miR-137-3p, hsa-miR-139-5p, hsa-miR-141-5p, hsa-miR-142-5p, hsa-miR-143-5p, hsa-miR-144-3p, hsa-miR-144-5p, hsa-miR-1470, hsa-miR-148a-3p, hsa-miR-154-5p, hsa-miR-155-5p,
hsa-miR-1587, hsa-miR-17-5p, hsa-miR-1825, hsa-miR-1827, hsa-miR-185-5p, hsa-miR-1908-5p, hsa-miR-1910-3p, hsa-miR-1912-3p, hsa-miR-193b-3p, hsa-miR-193b-5p, hsa-miR-195-5p, hsa-miR-197-3p, hsa-miR-1972, hsa-miR-198, hsa-miR-199a-3p, hsa-miR-203a-3p, hsa-miR-206, hsa-miR-20a-5p, hsa-miR-20b-5p, hsa-miR-21-5p, hsa-miR-210-3p, hsa-miR-2110, hsa-miR-216a-3p, hsa-miR-218-5p, hsa-miR-219a-2-3p,
hsa-miR-219b-3p, hsa-miR-221-3p, hsa-miR-222-3p, hsa-miR-223-3p, hsa-miR-223-5p, hsa-miR-224-3p, hsa-miR-23b-3p, hsa-miR-24-3p, hsa-miR-2467-3p, hsa-miR-25-5p, hsa-miR-27a-3p, hsa-miR-27b-3p, hsa-miR-29a-3p, hsa-miR-29b-3p, hsa-miR-301b-3p, hsa-miR-302c-5p, hsa-miR-302f, hsa-miR-30a-3p, hsa-miR-30a-5p, hsa-miR-30d-3p, hsa-miR-30e-3p, hsa-miR-31-5p, hsa-miR-3117-5p, hsa-miR-3120-3p, hsa-miR-3122,
hsa-miR-3125, hsa-miR-3127-3p, hsa-miR-3130-5p, hsa-miR-3135b, hsa-miR-3136-3p, hsa-miR-3141, hsa-miR-3143, hsa-miR-3144-5p, hsa-miR-3148, hsa-miR-3158-5p, hsa-miR-3163, hsa-miR-3166, hsa-miR-3173-3p, hsa-miR-3175, hsa-miR-3187-5p, hsa-miR-3191-3p, hsa-miR-3199, hsa-miR-320a-3p, hsa-miR-323a-3p, hsa-miR-324-5p, hsa-miR-328-3p, hsa-miR-328-5p, hsa-miR-329-3p, hsa-miR-330-3p, hsa-miR-335-3p,
hsa-miR-335-5p, hsa-miR-337-3p, hsa-miR-338-5p, hsa-miR-340-5p, hsa-miR-346, hsa-miR-34a-3p, hsa-miR-34a-5p, hsa-miR-34b-3p, hsa-miR-34b-5p, hsa-miR-34c-5p, hsa-miR-3609, hsa-miR-3612, hsa-miR-362-3p, hsa-miR-3620-5p, hsa-miR-3646, hsa-miR-3652, hsa-miR-3662, hsa-miR-3677-5p, hsa-miR-3678-3p, hsa-miR-3679-3p, hsa-miR-3681-3p, hsa-miR-3688-3p, hsa-miR-375-3p, hsa-miR-376c-3p, hsa-miR-378g,
hsa-miR-3913-5p, hsa-miR-3915, hsa-miR-3916, hsa-miR-3919, hsa-miR-3925-3p, hsa-miR-3926, hsa-miR-3928-3p, hsa-miR-3934-3p, hsa-miR-3941, hsa-miR-3942-3p, hsa-miR-3943, hsa-miR-409-3p, hsa-miR-410-3p, hsa-miR-425-5p, hsa-miR-4264, hsa-miR-4271, hsa-miR-4284, hsa-miR-4286, hsa-miR-4287, hsa-miR-4293, hsa-miR-4298, hsa-miR-4316, hsa-miR-4323, hsa-miR-4324, hsa-miR-433-3p,
hsa-miR-4428, hsa-miR-4430, hsa-miR-4433a-3p, hsa-miR-4434, hsa-miR-4447, hsa-miR-4466, hsa-miR-4472, hsa-miR-4477b, hsa-miR-4481, hsa-miR-4482-3p, hsa-miR-4482-5p, hsa-miR-4487, hsa-miR-4492, hsa-miR-4494, hsa-miR-4495, hsa-miR-4498, hsa-miR-4499, hsa-miR-449a, hsa-miR-449b-5p, hsa-miR-449c-5p, hsa-miR-4506, hsa-miR-450b-3p, hsa-miR-4510, hsa-miR-4513, hsa-miR-4514,
hsa-miR-4515, hsa-miR-4516, hsa-miR-4525, hsa-miR-4634, hsa-miR-4638-5p, hsa-miR-4649-3p, hsa-miR-4650-5p, hsa-miR-4652-5p, hsa-miR-4656, hsa-miR-466, hsa-miR-4665-5p, hsa-miR-4667-3p, hsa-miR-4668-5p, hsa-miR-4672, hsa-miR-4675, hsa-miR-4684-3p, hsa-miR-4685-3p, hsa-miR-4685-5p, hsa-miR-4688, hsa-miR-4689, hsa-miR-4691-5p, hsa-miR-4692, hsa-miR-4694-3p, hsa-miR-4701-3p, hsa-miR-4704-3p,
hsa-miR-4704-5p, hsa-miR-4710, hsa-miR-4711-5p, hsa-miR-4713-5p, hsa-miR-4717-5p, hsa-miR-4722-5p, hsa-miR-4723-5p, hsa-miR-4724-5p, hsa-miR-4725-3p, hsa-miR-4725-5p, hsa-miR-4733-3p, hsa-miR-4739, hsa-miR-4741, hsa-miR-4742-3p, hsa-miR-4745-5p, hsa-miR-4750-3p, hsa-miR-4756-5p, hsa-miR-4763-3p, hsa-miR-4768-3p, hsa-miR-4779, hsa-miR-4796-3p, hsa-miR-4797-3p, hsa-miR-4797-5p, hsa-miR-483-3p, hsa-miR-484,
hsa-miR-486-3p, hsa-miR-491-5p, hsa-miR-499b-5p, hsa-miR-5001-5p, hsa-miR-5003-5p, hsa-miR-5008-5p, hsa-miR-500b-3p, hsa-miR-5010-5p, hsa-miR-504-3p, hsa-miR-506-5p, hsa-miR-5088-3p, hsa-miR-5089-5p, hsa-miR-5090, hsa-miR-510-5p, hsa-miR-5100, hsa-miR-511-3p, hsa-miR-513a-5p, hsa-miR-5189-5p, hsa-miR-5193, hsa-miR-519d-3p, hsa-miR-522-3p, hsa-miR-526b-3p, hsa-miR-544b, hsa-miR-545-5p, hsa-miR-548ac,
hsa-miR-548ae-3p, hsa-miR-548ah-3p, hsa-miR-548ah-5p, hsa-miR-548aj-3p, hsa-miR-548am-3p, hsa-miR-548ao-5p, hsa-miR-548aq-3p, hsa-miR-548ax, hsa-miR-548az-5p, hsa-miR-548bb-3p, hsa-miR-548c-3p, hsa-miR-548d-3p, hsa-miR-548h-3p, hsa-miR-548j-3p, hsa-miR-548s, hsa-miR-548t-5p, hsa-miR-548u, hsa-miR-548x-3p, hsa-miR-548z, hsa-miR-5584-5p, hsa-miR-5585-5p, hsa-miR-5591-3p, hsa-miR-562, hsa-miR-5683, hsa-miR-5693,
hsa-miR-5698, hsa-miR-5701, hsa-miR-5703, hsa-miR-576-3p, hsa-miR-586, hsa-miR-596, hsa-miR-603, hsa-miR-6074, hsa-miR-6089, hsa-miR-612, hsa-miR-6124, hsa-miR-6127, hsa-miR-6129, hsa-miR-6130, hsa-miR-6132, hsa-miR-6133, hsa-miR-625-5p, hsa-miR-629-3p, hsa-miR-633, hsa-miR-642a-3p, hsa-miR-642a-5p, hsa-miR-642b-3p, hsa-miR-6499-3p, hsa-miR-650, hsa-miR-6501-3p,
hsa-miR-6504-3p, hsa-miR-6511a-5p, hsa-miR-6511b-5p, hsa-miR-6512-3p, hsa-miR-6513-3p, hsa-miR-6513-5p, hsa-miR-6515-5p, hsa-miR-653-3p, hsa-miR-660-3p, hsa-miR-660-5p, hsa-miR-663a, hsa-miR-6720-5p, hsa-miR-6721-5p, hsa-miR-6728-5p, hsa-miR-6730-3p, hsa-miR-6734-3p, hsa-miR-6736-5p, hsa-miR-6743-5p, hsa-miR-675-5p, hsa-miR-6753-5p, hsa-miR-6756-3p, hsa-miR-6756-5p, hsa-miR-6757-3p, hsa-miR-6758-5p, hsa-miR-6766-5p,
hsa-miR-6769a-3p, hsa-miR-6773-3p, hsa-miR-6774-5p, hsa-miR-6775-5p, hsa-miR-6776-3p, hsa-miR-6780b-5p, hsa-miR-6787-5p, hsa-miR-6792-3p, hsa-miR-6797-5p, hsa-miR-6805-5p, hsa-miR-6806-5p, hsa-miR-6808-5p, hsa-miR-6810-5p, hsa-miR-6811-5p, hsa-miR-6819-3p, hsa-miR-6829-5p, hsa-miR-6836-5p, hsa-miR-6837-5p, hsa-miR-6838-3p, hsa-miR-6849-3p, hsa-miR-6855-3p, hsa-miR-6856-5p, hsa-miR-6858-3p, hsa-miR-6858-5p, hsa-miR-6859-5p,
hsa-miR-6860, hsa-miR-6867-3p, hsa-miR-6870-5p, hsa-miR-6877-3p, hsa-miR-6878-5p, hsa-miR-6879-3p, hsa-miR-6885-3p, hsa-miR-6887-3p, hsa-miR-6891-5p, hsa-miR-6893-5p, hsa-miR-7111-5p, hsa-miR-7155-3p, hsa-miR-7159-3p, hsa-miR-7161-5p, hsa-miR-744-3p, hsa-miR-744-5p, hsa-miR-7515, hsa-miR-759, hsa-miR-762, hsa-miR-766-3p, hsa-miR-769-3p, hsa-miR-7706, hsa-miR-802, hsa-miR-8052, hsa-miR-8057,
hsa-miR-8062, hsa-miR-8066, hsa-miR-8068, hsa-miR-8069, hsa-miR-8079, hsa-miR-8083, hsa-miR-8485, hsa-miR-892c-5p, hsa-miR-9-5p, hsa-miR-92a-2-5p, hsa-miR-92a-3p, hsa-miR-93-5p, hsa-miR-939-3p, hsa-miR-940, hsa-miR-941
